Organism: Homo sapiens
Source: Enrichr library Rummagene signatures
Set type: gene sets mined from supplementary tables of open-access papers
Resource: https://rummagene.com/

Labelled down (17):
NT5E, IGF2, PDGFD, CXCR4, TGFB1, TGFB2, CXCL12, PDGFA, PDGFC, CCL5, ADORA2B, PDGFB, FAP, IGF1, IL6, CCL2, LIF

Gene list: PMC9241267-12885 2022 Article 9722.nxml--Down-effector Gene
Study: PMC9241267
